Organism: Homo sapiens
Source: Harmonizome dataset Achilles Cell Line Gene Essentiality Profiles
Set type: cell line
Association: gene-cell line associations by sensitivity of cell line to gene knockdown
Measurement: relative cell proliferation

Increased fitness (137):
- MAP3K2 (mitogen-activated protein kinase kinase kinase 2)
- HMGCS2 (3-hydroxy-3-methylglutaryl-CoA synthase 2)
- SLC12A8 (solute carrier family 12 member 8)
- UBE2F-SCLY (UBE2F-SCLY readthrough (NMD candidate))
- TRPM1 (transient receptor potential cation channel subfamily M member 1)
- TOPORS (TOP1 binding arginine/serine rich protein, E3 ubiquitin ligase)
- SULT2A1 (sulfotransferase family 2A member 1)
- SENP3 (SUMO specific peptidase 3)
- BAG1 (BAG cochaperone 1)
- NINJ1 (ninjurin 1)
- IL17RB (interleukin 17 receptor B)
- TPTE (transmembrane phosphatase with tensin homology)
- LIPM (lipase family member M)
- CXCL10 (C-X-C motif chemokine ligand 10)
- EDAR (ectodysplasin A receptor)
- TTF2 (transcription termination factor 2)
- ARSL (arylsulfatase L)
- MMP19 (matrix metallopeptidase 19)
- CDX4 (caudal type homeobox 4)
- TAAR6 (trace amine associated receptor 6)
- MAST4 (microtubule associated serine/threonine kinase family member 4)
- CLCNKB (chloride voltage-gated channel Kb)
- HTR1E (5-hydroxytryptamine receptor 1E)
- MAPKBP1 (mitogen-activated protein kinase binding protein 1)
- POLR2J4 (RNA polymerase II subunit J4 (pseudogene))
- ZNF140 (zinc finger protein 140)
- GNPAT (glyceronephosphate O-acyltransferase)
- IARS2 (isoleucyl-tRNA synthetase 2, mitochondrial)
- DNAJB4 (DnaJ heat shock protein family (Hsp40) member B4)
- COQ3 (coenzyme Q3, methyltransferase)
- PTPRN2 (protein tyrosine phosphatase receptor type N2)
- EIF4G1 (eukaryotic translation initiation factor 4 gamma 1)
- URI1 (URI1 prefoldin like chaperone)
- NKX2-2 (NK2 homeobox 2)
- MELTF (melanotransferrin)
- PSMC3 (proteasome 26S subunit, ATPase 3)
- GTF3C1 (general transcription factor IIIC subunit 1)
- ITPKA (inositol-trisphosphate 3-kinase A)
- RBMXL1 (RBMX like 1)
- HARS2 (histidyl-tRNA synthetase 2, mitochondrial)
- COTL1 (coactosin like F-actin binding protein 1)
- POLR1C (RNA polymerase I and III subunit C)
- FNTA (farnesyltransferase, CAAX box, subunit alpha)
- NRGN (neurogranin)
- DRD3 (dopamine receptor D3)
- CAPSL (calcyphosine like)
- SENP3-EIF4A1 (SENP3-EIF4A1 readthrough (NMD candidate))
- SREBF2 (sterol regulatory element binding transcription factor 2)
- SYNRG (synergin gamma)
- IFT20 (intraflagellar transport 20)
- HIVEP1 (HIVEP zinc finger 1)
- ATP5F1C (ATP synthase F1 subunit gamma)
- INHBC (inhibin subunit beta C)
- TOP2A (DNA topoisomerase II alpha)
- PDHB (pyruvate dehydrogenase E1 subunit beta)
- CACNA1I (calcium voltage-gated channel subunit alpha1 I)
- BCS1L (BCS1 ubiquinol-cytochrome c reductase complex chaperone)
- RNF183 (ring finger protein 183)
- RBMX (RNA binding motif protein X-linked)
- KRT85 (keratin 85)
- OR8S1 (olfactory receptor family 8 subfamily S member 1)
- HECTD2 (HECT domain E3 ubiquitin protein ligase 2)
- CDK9 (cyclin dependent kinase 9)
- TSN (translin)
- DLAT (dihydrolipoamide S-acetyltransferase)
- RNPS1 (RNA binding protein with serine rich domain 1)
- RGS4 (regulator of G protein signaling 4)
- PAF1 (PAF1 component of Paf1/RNA polymerase II complex)
- CABP4 (calcium binding protein 4)
- ZNF747 (zinc finger protein 747)
- RBMS1 (RNA binding motif single stranded interacting protein 1)
- HOXC8 (homeobox C8)
- PDE1A (phosphodiesterase 1A)
- SLITRK5 (SLIT and NTRK like family member 5)
- SLC22A7 (solute carrier family 22 member 7)
- POC1B-GALNT4 (POC1B-GALNT4 readthrough)
- RRM2 (ribonucleotide reductase regulatory subunit M2)
- SNX1 (sorting nexin 1)
- IGF1R (insulin like growth factor 1 receptor)
- MMP24 (matrix metallopeptidase 24)
- ADRM1 (ADRM1 26S proteasome ubiquitin receptor)
- DDX50 (DExD-box helicase 50)
- SHBG (sex hormone binding globulin)
- G2E3 (G2/M-phase specific E3 ubiquitin protein ligase)
- SLC30A7 (solute carrier family 30 member 7)
- RAB22A (RAB22A, member RAS oncogene family)
- APOC3 (apolipoprotein C3)
- WARS1 (tryptophanyl-tRNA synthetase 1)
- SASH3 (SAM and SH3 domain containing 3)
- PPP1R3A (protein phosphatase 1 regulatory subunit 3A)
- OXCT2 (3-oxoacid CoA-transferase 2)
- SLCO1B7 (solute carrier organic anion transporter family member 1B7 (putative))
- TAS2R60 (taste 2 receptor member 60)
- MYLIP (myosin regulatory light chain interacting protein)
- MNAT1 (MNAT1 component of CDK activating kinase)
- PRDM11 (PR/SET domain 11)
- ETFDH (electron transfer flavoprotein dehydrogenase)
- CNGA2 (cyclic nucleotide gated channel subunit alpha 2)
- FUBP3 (far upstream element binding protein 3)
- UCHL3 (ubiquitin C-terminal hydrolase L3)
- ADIPOR1 (adiponectin receptor 1)
- POLR2J (RNA polymerase II subunit J)
- STX5 (syntaxin 5)
- GRM5 (glutamate metabotropic receptor 5)
- GTF2F1 (general transcription factor IIF subunit 1)
- FXYD7 (FXYD domain containing ion transport regulator 7)
- NEIL2 (nei like DNA glycosylase 2)
- POU1F1 (POU class 1 homeobox 1)
- BRPF3 (bromodomain and PHD finger containing 3)
- CP (ceruloplasmin)
- ZBTB40 (zinc finger and BTB domain containing 40)
- USP21 (ubiquitin specific peptidase 21)
- ST6GALNAC2 (ST6 N-acetylgalactosaminide alpha-2,6-sialyltransferase 2)
- POLR2G (RNA polymerase II subunit G)
- GPR160 (G protein-coupled receptor 160)
- SFN (stratifin)
- PDF (peptide deformylase, mitochondrial)
- ZNF514 (zinc finger protein 514)
- PECR (peroxisomal trans-2-enoyl-CoA reductase)
- PPTC7 (protein phosphatase targeting COQ7)
- LYAR (Ly1 antibody reactive)
- LPGAT1 (lysophosphatidylglycerol acyltransferase 1)
- ASH2L (ASH2 like, histone lysine methyltransferase complex subunit)
- MITF (melanocyte inducing transcription factor)
- MYL7 (myosin light chain 7)
- CHRFAM7A (CHRNA7 (exons 5-10) and FAM7A (exons A-E) fusion)
- ARID3A (AT-rich interaction domain 3A)
- GRIK3 (glutamate ionotropic receptor kainate type subunit 3)
- U2SURP (U2 snRNP associated SURP domain containing)
- IL31RA (interleukin 31 receptor A)
- ZNF611 (zinc finger protein 611)
- HTR2C (5-hydroxytryptamine receptor 2C)
- MCTP2 (multiple C2 and transmembrane domain containing 2)
- RIMS3 (regulating synaptic membrane exocytosis 3)
- PRF1 (perforin 1)
- TRA2A (transformer 2 alpha homolog)
- SMC2 (structural maintenance of chromosomes 2)

Decreased fitness (122):
EYS, GFOD1, SERPINB5, DNASE2B, DNTT, COL14A1, MTHFD1L, ATP6V1C2, TAS2R50, ZNF521, HARS1, CALN1, DNAJC10, PRPSAP1, KDM3A, ZNF230, PNLIP, BCKDHA, HMOX2, GATM, PRKAA1, PDE6B, CD151, CBR3, U2AF1L4,
ENPP3, SLC34A3, CCR1, OR2B2, PCDHB4, ADAM9, ELMO3, RNMT, CASP7, SLC16A7, PNPLA6, MYCN, LYZL1, ZNF334, KLK12, UBE2D2, CCL24, SEC22C, NUMBL, PITPNM1, BBX, TBL1XR1, PNPLA5, NUCKS1, EGFL7,
ACYP1, RAB17, CYP8B1, TSHZ1, RGSL1, PHF1, GRIA2, KIR2DS2, MFN1, HLA-DRB3, RNF144B, OR52L1, CFD, CXCR6, SCD, KIR3DS1, RAPH1, DNAH5, PDPK1, SLA2, CCL14, ICOS, FCRL5, PCDHAC1, STRN,
ADI1, ZNF12, TAS2R45, BRMS1, KIR2DS1, PRICKLE4, AGPS, ZNF239, DLX6, ANXA7, NTAN1, BHMT2, PCCA, EPB41L1, VN1R5, CPT1B, NOG, PTDSS2, ALDH1A3, ATXN7, PARP16, DOP1A, ZBTB3, AOX1, ARG1,
ORM1, GIMAP4, TIRAP, NME4, CWF19L1, BTNL3, HIBADH, KISS1R, TSHZ2, SNAPC2, TLR6, STK32A, ASL, SERPINB2, MAN1A2, OCM, CLCA4, COG3, P2RY8, DDX19B, FIP1L1, IDI1

Set: KYSE150
Human esophageal squamous cell carcinoma cell line; established from the poorly differentiated esophageal squamous cell carcinoma resected from upper (cervical) esophagus of a 49-year-old Japanese woman after receiving radiotherapy. (BRENDA Tissue and Enzyme Source Ontology, BTO_0002427)
